ZNF275 (zinc finger protein 275)
Homo sapiens, ChEA3 tissue library, all tissues

Content: genes co-expressed with the factor in samples of this tissue

Co-expressed genes (300):
TAS2R2 STAR NR5A1 HSD3B2 TMPRSS11F FOXI2 CYP17A1 SCARB1 CYP11B1 TAL2 LDHAL6EP CYP21A2 CYP11A1 CTD-2540L5.9 RP11-299H22.3 CTB-95D12.1 RP11-707M1.1 INHBB SVIL2P CTD-2015B23.2 SLC47A1 PDE10A RP11-624D20.1 INHA CBX1P3
HNRNPCP1 FOLH1B IHH C7 DHCR24 ACTRT2 TAP2 C4B AC022153.1 RHBDF1P1 RELL2 FAM168A RP5-1115A15.2 RECQL NEURL4 GRAMD1B RP11-29H23.7 SRRM2 SLC23A2 TRHDE RP11-481N16.1 RP1-223H12.5 THEM5 ZNF592 SNX18P26
HS6ST1 C2CD2 API5P2 OR2C3 RP11-30B1.1 PRPF8 KMT2A MC2R UBR4 PRRC2B ITGB7 LA16C-306E5.1 CEACAM4 SARM1 SRCAP CACNA1F PCBP2 IL6ST FAM168B MEF2D GAPDHP46 NUP210 FDXR FDX1 GNB1
PDPR TRRAP UBN1 ZC3H7B AC104297.1 PCNPP5 PRRC2A AVPR1A BFAR AFF4 FOXL2 ARMC12 EMD ZFP91 RHOB ATXN2L SF1 GASK1B BRPF3 DVL3 AOX1 MAP3K5 KCNK3 MLEC SH3RF3
HUWE1 RP11-321E2.2 POM121 DBX2 EP400 CFAP161 AMH HS2ST1 DDX17 ZMAT3 SREBF2 NUMA1 TAF4 ANKRD52 SETD2 BRD2 SLC15A2 PPP1R9B ZCCHC24 UBTFL8 RUSF1 TPTE2P5 RP11-50E11.2 HMGN1P35 UBXN8
RAB5B MRO CTD-2311A18.1 DHH AC107081.1 YES1P1 TBX3 GOLGA1 AGPAT3 C11orf96 TNXA SON LMTK2 RPL6P29 SUPT6H TAOK2 SEC16A STAT5B RANBP3 KDM5C INPP5A ATF7 ZSWIM8 PRRC2C CIC
SLC22A12 LENG8 MECP2 MAPK1 SBF1 HTT C3orf36 SNRNP200 CRTC3 SYMPK SMOX SKI ASXL3 HNRNPUL1 ATN1 BCR RP11-106M3.2 ADD1 NFATC3 FKBP5 CHST1 ELK1 HCFC1 SUGP2 SCD5
TNPO2 USF2 SEMA7A EP300 REXO1 C4orf51 TRAPPC10 ATXN1L PHKA2 HECTD4 SUN2 PKD1P1 CICP14 SPOCD1 PPP1R12C KCNQ1 DAAM2 RASA3 DDR2 TAB3 HTRA1 MTSS2 HSD11B1 AGFG2 ZNF316
QKI DIDO1 SLC1A4 ZC3H11A BCL9 GATA6 INPP5D DDX42 HSPG2 RP11-23J18.1 MED26 POM121C ATP8B2 CDK3 CLIP2 MDM2 AC093724.2 CTIF YTHDF3 PPTC7 LYVE1 PDPK1 EGR3 UBP1 SMARCC2
ZCCHC14 BAZ2A PI4KA CLECL1 ANAPC1 BTN2A3P PRKAR2B LMOD1 ASXL1 PCDHGC3 RP11-958N24.1 BAHD1 SOX8 CPSF7 CHD3 ALKAL2 PPP1R16B LAMB2 ZMIZ2 INPP4A CNDP2 SCAP RP11-297B17.2 AC005740.3 PARD3B
MAZ PINK1 PLCG1 ALAD SIK3 ARHGAP35 SPEN PHEX LONRF2 RPS7P15 KHNYN CHST3 SEC61A1 TK2 PRR12 GNL1 CTDSP2 ATP1B2 TLN1 HIPK1 MCM3AP ZHX3 AHCYL1 TATDN2 ZNF740
CHERP PITPNM2 RP11-458I7.1 AC027682.1 PEG3 TBC1D14 WDR82 CREB3L2 ATXN7L3 REPIN1 SEC24C FOXK2 SULT2A1 PACS1 RALGAPB IRF4 KLF13 TBC1D9B SLC16A9 ZFP69 TMEM250 HERC2 UBTF FUS ARHGEF25
